Tic Disorder
Homo sapiens, Harmonizome dataset DisGeNET Gene-Disease Associations

A specific developmental disorder that is characterized by the persistent presence of involuntary brief movements or sounds occuring intermittently and unpredictably out of a background of normal motor activity. (Human Disease Ontology, DOID_2769)

Link: https://www.disgenet.org/browser/0/1/0/C0040188
Set type: disease
Association: gene-disease associations curated from genetic association studies
Measurement: genetic association by data aggregation from genome-wide association and other genetic association studies

Genes (33):
- ADAM10 (ADAM metallopeptidase domain 10)
- ADRA2A (adrenoceptor alpha 2A)
- ALDH1A1 (aldehyde dehydrogenase 1 family member A1)
- ATP7B (ATPase copper transporting beta)
- BECN1 (beclin 1)
- BLM (BLM RecQ like helicase)
- BRCA1 (BRCA1 DNA repair associated)
- CD24 (CD24 molecule)
- CD44 (CD44 molecule (IN blood group))
- DRD4 (dopamine receptor D4)
- ECT2 (epithelial cell transforming 2)
- ENO2 (enolase 2)
- EZH2 (enhancer of zeste 2 polycomb repressive complex 2 subunit)
- F10 (coagulation factor X)
- GNA13 (G protein subunit alpha 13)
- HCN4 (hyperpolarization activated cyclic nucleotide gated potassium channel 4)
- HRH3 (histamine receptor H3)
- HSPD1 (heat shock protein family D (Hsp60) member 1)
- INS (insulin)
- KCNE1 (potassium voltage-gated channel subfamily E regulatory subunit 1)
- MAP2K7 (mitogen-activated protein kinase kinase 7)
- NFATC2 (nuclear factor of activated T cells 2)
- NOS2 (nitric oxide synthase 2)
- PNKD (PNKD metallo-beta-lactamase domain containing)
- PPARG (peroxisome proliferator activated receptor gamma)
- PRKCI (protein kinase C iota)
- PROM1 (prominin 1)
- SIX1 (SIX homeobox 1)
- SLC6A3 (solute carrier family 6 member 3)
- SQSTM1 (sequestosome 1)
- STAT3 (signal transducer and activator of transcription 3)
- TPH2 (tryptophan hydroxylase 2)
- VIM (vimentin)
